# CEBPB (CCAAT enhancer binding protein beta)

Organism: Homo sapiens
Source: TransmiR v3, ChIP-seq

Level 1: binding at a predicted promoter (803):
hsa-let-7c, hsa-mir-101-1, hsa-mir-101-2, hsa-mir-10226, hsa-mir-10392, hsa-mir-10394, hsa-mir-10395, hsa-mir-10396a, hsa-mir-10396b, hsa-mir-10397, hsa-mir-10399, hsa-mir-103b-1, hsa-mir-103b-2, hsa-mir-10401, hsa-mir-10522, hsa-mir-10523, hsa-mir-10525, hsa-mir-10526, hsa-mir-107, hsa-mir-10a, hsa-mir-11399, hsa-mir-11401, hsa-mir-1181, hsa-mir-1183, hsa-mir-1184-1,
hsa-mir-1200, hsa-mir-1205, hsa-mir-1206, hsa-mir-1207, hsa-mir-12117, hsa-mir-12118, hsa-mir-12119, hsa-mir-12120, hsa-mir-12122, hsa-mir-12124, hsa-mir-12125, hsa-mir-12126, hsa-mir-12127, hsa-mir-12128, hsa-mir-12129, hsa-mir-12130, hsa-mir-12131, hsa-mir-12132, hsa-mir-12133, hsa-mir-12136, hsa-mir-1226, hsa-mir-1229, hsa-mir-1233-2, hsa-mir-1234, hsa-mir-1237,
hsa-mir-124-1, hsa-mir-124-2, hsa-mir-1244-1, hsa-mir-1244-2, hsa-mir-1244-3, hsa-mir-1245b, hsa-mir-1248, hsa-mir-1249, hsa-mir-1250, hsa-mir-1251, hsa-mir-1255a, hsa-mir-1256, hsa-mir-1257, hsa-mir-1258, hsa-mir-125b-1, hsa-mir-125b-2, hsa-mir-1260b, hsa-mir-1262, hsa-mir-1263, hsa-mir-1267, hsa-mir-1268b, hsa-mir-1269b, hsa-mir-1271, hsa-mir-1272, hsa-mir-1277,
hsa-mir-128-1, hsa-mir-128-2, hsa-mir-1281, hsa-mir-1284, hsa-mir-1285-2, hsa-mir-1286, hsa-mir-1288, hsa-mir-1289-1, hsa-mir-1289-2, hsa-mir-1293, hsa-mir-1296, hsa-mir-1297, hsa-mir-1299, hsa-mir-1302-1, hsa-mir-1302-10, hsa-mir-1302-2, hsa-mir-1302-3, hsa-mir-1302-5, hsa-mir-1302-8, hsa-mir-1304, hsa-mir-1305, hsa-mir-1322, hsa-mir-135a-2, hsa-mir-137, hsa-mir-138-2,
hsa-mir-139, hsa-mir-140, hsa-mir-141, hsa-mir-142, hsa-mir-143, hsa-mir-144, hsa-mir-145, hsa-mir-146a, hsa-mir-146b, hsa-mir-147b, hsa-mir-148a, hsa-mir-149, hsa-mir-151a, hsa-mir-153-2, hsa-mir-1537, hsa-mir-1538, hsa-mir-155, hsa-mir-181a-2, hsa-mir-181b-2, hsa-mir-181c, hsa-mir-181d, hsa-mir-1825, hsa-mir-1843, hsa-mir-190b, hsa-mir-1910,
hsa-mir-1913, hsa-mir-193b, hsa-mir-196b, hsa-mir-197, hsa-mir-1972-1, hsa-mir-1976, hsa-mir-198, hsa-mir-199b, hsa-mir-200c, hsa-mir-204, hsa-mir-2054, hsa-mir-210, hsa-mir-211, hsa-mir-2110, hsa-mir-2115, hsa-mir-216a, hsa-mir-217, hsa-mir-218-1, hsa-mir-218-2, hsa-mir-219a-1, hsa-mir-22, hsa-mir-221, hsa-mir-222, hsa-mir-2276, hsa-mir-2355,
hsa-mir-23a, hsa-mir-23b, hsa-mir-24-1, hsa-mir-24-2, hsa-mir-2682, hsa-mir-26a-1, hsa-mir-27a, hsa-mir-27b, hsa-mir-2861, hsa-mir-296, hsa-mir-298, hsa-mir-29b-2, hsa-mir-29c, hsa-mir-302a, hsa-mir-302b, hsa-mir-302c, hsa-mir-302d, hsa-mir-3059, hsa-mir-30a, hsa-mir-30c-2, hsa-mir-3116-1, hsa-mir-3118-1, hsa-mir-3121, hsa-mir-3122, hsa-mir-3125,
hsa-mir-3127, hsa-mir-3129, hsa-mir-3130-1, hsa-mir-3133, hsa-mir-3135b, hsa-mir-3136, hsa-mir-3139, hsa-mir-3141, hsa-mir-3142, hsa-mir-3143, hsa-mir-3144, hsa-mir-3145, hsa-mir-3148, hsa-mir-3149, hsa-mir-3150b, hsa-mir-3151, hsa-mir-3154, hsa-mir-3155a, hsa-mir-3156-1, hsa-mir-3158-2, hsa-mir-3159, hsa-mir-3161, hsa-mir-3163, hsa-mir-3164, hsa-mir-3167,
hsa-mir-3171, hsa-mir-3173, hsa-mir-3174, hsa-mir-3178, hsa-mir-3179-1, hsa-mir-3179-2, hsa-mir-3179-3, hsa-mir-3179-4, hsa-mir-3182, hsa-mir-3183, hsa-mir-3184, hsa-mir-3185, hsa-mir-3187, hsa-mir-3188, hsa-mir-3189, hsa-mir-3190, hsa-mir-3191, hsa-mir-3193, hsa-mir-3195, hsa-mir-3197, hsa-mir-3198-1, hsa-mir-3199-1, hsa-mir-3200, hsa-mir-3202-2, hsa-mir-320a,
hsa-mir-320b-2, hsa-mir-320c-1, hsa-mir-320d-1, hsa-mir-320e, hsa-mir-330, hsa-mir-335, hsa-mir-338, hsa-mir-339, hsa-mir-33b, hsa-mir-340, hsa-mir-342, hsa-mir-3529, hsa-mir-3605, hsa-mir-3609, hsa-mir-3614, hsa-mir-3616, hsa-mir-3617, hsa-mir-3619, hsa-mir-3646, hsa-mir-3648-1, hsa-mir-3648-2, hsa-mir-3649, hsa-mir-3650, hsa-mir-3652, hsa-mir-3654,
hsa-mir-3655, hsa-mir-3657, hsa-mir-3658, hsa-mir-365a, hsa-mir-3660, hsa-mir-3661, hsa-mir-3666, hsa-mir-367, hsa-mir-3671, hsa-mir-3675, hsa-mir-3678, hsa-mir-3679, hsa-mir-3680-2, hsa-mir-3681, hsa-mir-3682, hsa-mir-3684, hsa-mir-3686, hsa-mir-3688-1, hsa-mir-3688-2, hsa-mir-3689a, hsa-mir-3689b, hsa-mir-3689c, hsa-mir-3689d-1, hsa-mir-3689d-2, hsa-mir-3689e,
hsa-mir-3689f, hsa-mir-3691, hsa-mir-371b, hsa-mir-378e, hsa-mir-378h, hsa-mir-3907, hsa-mir-3908, hsa-mir-3913-1, hsa-mir-3913-2, hsa-mir-3915, hsa-mir-3917, hsa-mir-3919, hsa-mir-3921, hsa-mir-3923, hsa-mir-3925, hsa-mir-3926-1, hsa-mir-3926-2, hsa-mir-3927, hsa-mir-3928, hsa-mir-3929, hsa-mir-3936, hsa-mir-3941, hsa-mir-3943, hsa-mir-3945, hsa-mir-3960,
hsa-mir-3975, hsa-mir-422a, hsa-mir-424, hsa-mir-4255, hsa-mir-4256, hsa-mir-4258, hsa-mir-4260, hsa-mir-4263, hsa-mir-4265, hsa-mir-4266, hsa-mir-4269, hsa-mir-4270, hsa-mir-4276, hsa-mir-4278, hsa-mir-4279, hsa-mir-4280, hsa-mir-4282, hsa-mir-4288, hsa-mir-4289, hsa-mir-4292, hsa-mir-4296, hsa-mir-4298, hsa-mir-4302, hsa-mir-4304, hsa-mir-4308,
hsa-mir-4309, hsa-mir-4312, hsa-mir-4314, hsa-mir-4322, hsa-mir-4325, hsa-mir-4420, hsa-mir-4424, hsa-mir-4425, hsa-mir-4427, hsa-mir-4430, hsa-mir-4431, hsa-mir-4432, hsa-mir-4433b, hsa-mir-4436b-2, hsa-mir-4437, hsa-mir-4438, hsa-mir-4439, hsa-mir-4443, hsa-mir-4444-1, hsa-mir-4444-2, hsa-mir-4445, hsa-mir-4446, hsa-mir-4450, hsa-mir-4452, hsa-mir-4457,
hsa-mir-4465, hsa-mir-4466, hsa-mir-4468, hsa-mir-4469, hsa-mir-4470, hsa-mir-4471, hsa-mir-4472-2, hsa-mir-4477a, hsa-mir-4478, hsa-mir-4479, hsa-mir-4480, hsa-mir-4483, hsa-mir-4488, hsa-mir-4491, hsa-mir-4493, hsa-mir-4497, hsa-mir-449a, hsa-mir-449b, hsa-mir-449c, hsa-mir-4502, hsa-mir-4503, hsa-mir-4505, hsa-mir-4507, hsa-mir-450a-1, hsa-mir-450a-2,
hsa-mir-450b, hsa-mir-4510, hsa-mir-4511, hsa-mir-4513, hsa-mir-4514, hsa-mir-4516, hsa-mir-4517, hsa-mir-4519, hsa-mir-451a, hsa-mir-451b, hsa-mir-4520-2, hsa-mir-4521, hsa-mir-4522, hsa-mir-4524a, hsa-mir-4524b, hsa-mir-4526, hsa-mir-4527, hsa-mir-4528, hsa-mir-4530, hsa-mir-4534, hsa-mir-4537, hsa-mir-4538, hsa-mir-4539, hsa-mir-4632, hsa-mir-4633,
hsa-mir-4635, hsa-mir-4637, hsa-mir-4638, hsa-mir-4640, hsa-mir-4645, hsa-mir-4648, hsa-mir-4649, hsa-mir-4650-1, hsa-mir-4652, hsa-mir-4654, hsa-mir-4658, hsa-mir-4659a, hsa-mir-4659b, hsa-mir-4660, hsa-mir-4662b, hsa-mir-4664, hsa-mir-4665, hsa-mir-4667, hsa-mir-4670, hsa-mir-4672, hsa-mir-4673, hsa-mir-4674, hsa-mir-4675, hsa-mir-4676, hsa-mir-4677,
hsa-mir-4678, hsa-mir-4679-2, hsa-mir-4680, hsa-mir-4688, hsa-mir-4691, hsa-mir-4693, hsa-mir-4696, hsa-mir-4699, hsa-mir-4706, hsa-mir-4708, hsa-mir-4709, hsa-mir-4718, hsa-mir-4722, hsa-mir-4724, hsa-mir-4726, hsa-mir-4728, hsa-mir-4729, hsa-mir-4731, hsa-mir-4732, hsa-mir-4733, hsa-mir-4734, hsa-mir-4735, hsa-mir-4736, hsa-mir-4737, hsa-mir-4738,
hsa-mir-4742, hsa-mir-4746, hsa-mir-4747, hsa-mir-4750, hsa-mir-4751, hsa-mir-4752, hsa-mir-4754, hsa-mir-4756, hsa-mir-4757, hsa-mir-4758, hsa-mir-4760, hsa-mir-4761, hsa-mir-4764, hsa-mir-4765, hsa-mir-4766, hsa-mir-4767, hsa-mir-4771-1, hsa-mir-4772, hsa-mir-4773-2, hsa-mir-4774, hsa-mir-4776-1, hsa-mir-4776-2, hsa-mir-4777, hsa-mir-4779, hsa-mir-4783,
hsa-mir-4784, hsa-mir-4789, hsa-mir-4791, hsa-mir-4793, hsa-mir-4794, hsa-mir-4795, hsa-mir-4796, hsa-mir-4797, hsa-mir-4799, hsa-mir-4801, hsa-mir-4802, hsa-mir-4803, hsa-mir-483, hsa-mir-484, hsa-mir-486-1, hsa-mir-486-2, hsa-mir-489, hsa-mir-491, hsa-mir-492, hsa-mir-5002, hsa-mir-5003, hsa-mir-5004, hsa-mir-5006, hsa-mir-5007, hsa-mir-503,
hsa-mir-504, hsa-mir-508, hsa-mir-5087, hsa-mir-5093, hsa-mir-5100, hsa-mir-5186, hsa-mir-5187, hsa-mir-5188, hsa-mir-5190, hsa-mir-5193, hsa-mir-5194, hsa-mir-5196, hsa-mir-5197, hsa-mir-542, hsa-mir-548ae-1, hsa-mir-548ah, hsa-mir-548aj-1, hsa-mir-548aq, hsa-mir-548ar, hsa-mir-548au, hsa-mir-548av, hsa-mir-548ax, hsa-mir-548ay, hsa-mir-548b, hsa-mir-548ba,
hsa-mir-548bb, hsa-mir-548bc, hsa-mir-548c, hsa-mir-548d-2, hsa-mir-548e, hsa-mir-548f-2, hsa-mir-548f-3, hsa-mir-548f-5, hsa-mir-548g, hsa-mir-548h-2, hsa-mir-548h-3, hsa-mir-548h-5, hsa-mir-548j, hsa-mir-548o, hsa-mir-548p, hsa-mir-548q, hsa-mir-548s, hsa-mir-548u, hsa-mir-548v, hsa-mir-548x, hsa-mir-548x-2, hsa-mir-548z, hsa-mir-549a, hsa-mir-550a-1, hsa-mir-550a-2,
hsa-mir-550a-3, hsa-mir-551a, hsa-mir-551b, hsa-mir-552, hsa-mir-554, hsa-mir-556, hsa-mir-5571, hsa-mir-5572, hsa-mir-5579, hsa-mir-5581, hsa-mir-5583-1, hsa-mir-5589, hsa-mir-5590, hsa-mir-563, hsa-mir-564, hsa-mir-568, hsa-mir-5682, hsa-mir-5684, hsa-mir-5687, hsa-mir-5688, hsa-mir-569, hsa-mir-5690, hsa-mir-5692a-1, hsa-mir-5692a-2, hsa-mir-5692c-1,
hsa-mir-5692c-2, hsa-mir-5696, hsa-mir-5698, hsa-mir-5700, hsa-mir-5704, hsa-mir-5705, hsa-mir-5707, hsa-mir-572, hsa-mir-573, hsa-mir-575, hsa-mir-576, hsa-mir-5787, hsa-mir-580, hsa-mir-582, hsa-mir-584, hsa-mir-585, hsa-mir-587, hsa-mir-590, hsa-mir-591, hsa-mir-595, hsa-mir-597, hsa-mir-601, hsa-mir-602, hsa-mir-603, hsa-mir-606,
hsa-mir-607, hsa-mir-6073, hsa-mir-6074, hsa-mir-6076, hsa-mir-6077, hsa-mir-6081, hsa-mir-6082, hsa-mir-6083, hsa-mir-6089-1, hsa-mir-6090, hsa-mir-6124, hsa-mir-6132, hsa-mir-615, hsa-mir-617, hsa-mir-618, hsa-mir-619, hsa-mir-620, hsa-mir-621, hsa-mir-623, hsa-mir-624, hsa-mir-627, hsa-mir-629, hsa-mir-631, hsa-mir-632, hsa-mir-633,
hsa-mir-634, hsa-mir-637, hsa-mir-639, hsa-mir-640, hsa-mir-641, hsa-mir-642a, hsa-mir-644a, hsa-mir-646, hsa-mir-648, hsa-mir-649, hsa-mir-6499, hsa-mir-650, hsa-mir-6501, hsa-mir-6504, hsa-mir-6506, hsa-mir-6508, hsa-mir-6512, hsa-mir-6514, hsa-mir-6515, hsa-mir-6529, hsa-mir-653, hsa-mir-657, hsa-mir-659, hsa-mir-661, hsa-mir-664a,
hsa-mir-671, hsa-mir-6715a, hsa-mir-6715b, hsa-mir-6716, hsa-mir-6717, hsa-mir-6720, hsa-mir-6721, hsa-mir-6724-1, hsa-mir-6724-2, hsa-mir-6724-3, hsa-mir-6724-4, hsa-mir-6728, hsa-mir-6729, hsa-mir-6731, hsa-mir-6732, hsa-mir-6734, hsa-mir-6736, hsa-mir-6737, hsa-mir-6738, hsa-mir-6739, hsa-mir-6740, hsa-mir-6742, hsa-mir-6744, hsa-mir-6745, hsa-mir-6746,
hsa-mir-6753, hsa-mir-6756, hsa-mir-6759, hsa-mir-6760, hsa-mir-6761, hsa-mir-6762, hsa-mir-6767, hsa-mir-6769b, hsa-mir-6771, hsa-mir-6772, hsa-mir-6774, hsa-mir-6775, hsa-mir-6777, hsa-mir-6779, hsa-mir-6780a, hsa-mir-6782, hsa-mir-6784, hsa-mir-6785, hsa-mir-6787, hsa-mir-6788, hsa-mir-6794, hsa-mir-6796, hsa-mir-6800, hsa-mir-6806, hsa-mir-6809,
hsa-mir-6810, hsa-mir-6811, hsa-mir-6812, hsa-mir-6813, hsa-mir-6815, hsa-mir-6820, hsa-mir-6821, hsa-mir-6824, hsa-mir-6826, hsa-mir-6829, hsa-mir-6832, hsa-mir-6835, hsa-mir-6842, hsa-mir-6843, hsa-mir-6849, hsa-mir-6850, hsa-mir-6854, hsa-mir-6856, hsa-mir-6859-2, hsa-mir-6859-4, hsa-mir-6861, hsa-mir-6863, hsa-mir-6867, hsa-mir-6872, hsa-mir-6874,
hsa-mir-6880, hsa-mir-6881, hsa-mir-7-3, hsa-mir-708, hsa-mir-7106, hsa-mir-7107, hsa-mir-7108, hsa-mir-7109, hsa-mir-7110, hsa-mir-7113, hsa-mir-7150, hsa-mir-7151, hsa-mir-7153, hsa-mir-7155, hsa-mir-7156, hsa-mir-7158, hsa-mir-7159, hsa-mir-7161, hsa-mir-759, hsa-mir-760, hsa-mir-762, hsa-mir-765, hsa-mir-7702, hsa-mir-7844, hsa-mir-7845,
hsa-mir-7846, hsa-mir-7851, hsa-mir-7852, hsa-mir-7854, hsa-mir-7855, hsa-mir-7856, hsa-mir-7973-1, hsa-mir-7973-2, hsa-mir-7975, hsa-mir-7977, hsa-mir-7978, hsa-mir-8053, hsa-mir-8054, hsa-mir-8057, hsa-mir-8058, hsa-mir-8059, hsa-mir-8061, hsa-mir-8062, hsa-mir-8063, hsa-mir-8065, hsa-mir-8066, hsa-mir-8070, hsa-mir-8072, hsa-mir-8075, hsa-mir-8076,
hsa-mir-8079, hsa-mir-8083, hsa-mir-8084, hsa-mir-8085, hsa-mir-8086, hsa-mir-8087, hsa-mir-8089, hsa-mir-8485, hsa-mir-873, hsa-mir-876, hsa-mir-885, hsa-mir-9-1, hsa-mir-9-3, hsa-mir-922, hsa-mir-936, hsa-mir-939, hsa-mir-942, hsa-mir-943, hsa-mir-944, hsa-mir-9500, hsa-mir-9718, hsa-mir-9898, hsa-mir-9901, hsa-mir-9902-1, hsa-mir-9902-2,
hsa-mir-9903, hsa-mir-9986, hsa-mir-99a

Level 2: binding at a promoter supported by high-throughput data (333):
hsa-let-7a-2, hsa-let-7a-3, hsa-let-7b, hsa-let-7i, hsa-mir-100, hsa-mir-103a-1, hsa-mir-103a-2, hsa-mir-105-1, hsa-mir-105-2, hsa-mir-106b, hsa-mir-1185-1, hsa-mir-1185-2, hsa-mir-1193, hsa-mir-1197, hsa-mir-1204, hsa-mir-1227, hsa-mir-1236, hsa-mir-1243, hsa-mir-1255b-2, hsa-mir-127, hsa-mir-1278, hsa-mir-1282, hsa-mir-1287, hsa-mir-129-1, hsa-mir-1294,
hsa-mir-1302-11, hsa-mir-1303, hsa-mir-1306, hsa-mir-1307, hsa-mir-130b, hsa-mir-134, hsa-mir-136, hsa-mir-1469, hsa-mir-148b, hsa-mir-153-1, hsa-mir-1539, hsa-mir-154, hsa-mir-15a, hsa-mir-15b, hsa-mir-16-1, hsa-mir-16-2, hsa-mir-182, hsa-mir-183, hsa-mir-186, hsa-mir-188, hsa-mir-1908, hsa-mir-190a, hsa-mir-1914, hsa-mir-194-1, hsa-mir-196a-1,
hsa-mir-21, hsa-mir-2116, hsa-mir-215, hsa-mir-216b, hsa-mir-223, hsa-mir-2278, hsa-mir-2467, hsa-mir-25, hsa-mir-26b, hsa-mir-28, hsa-mir-2909, hsa-mir-299, hsa-mir-29a, hsa-mir-29b-1, hsa-mir-300, hsa-mir-301a, hsa-mir-301b, hsa-mir-3064, hsa-mir-30b, hsa-mir-30c-1, hsa-mir-30d, hsa-mir-30e, hsa-mir-3115, hsa-mir-3128, hsa-mir-3130-2,
hsa-mir-3134, hsa-mir-3140, hsa-mir-3146, hsa-mir-3150a, hsa-mir-3157, hsa-mir-3160-1, hsa-mir-3162, hsa-mir-3165, hsa-mir-3175, hsa-mir-3198-2, hsa-mir-32, hsa-mir-323a, hsa-mir-323b, hsa-mir-324, hsa-mir-329-1, hsa-mir-329-2, hsa-mir-337, hsa-mir-33a, hsa-mir-345, hsa-mir-3610, hsa-mir-3611, hsa-mir-3613, hsa-mir-3618, hsa-mir-362, hsa-mir-3651,
hsa-mir-3653, hsa-mir-3662, hsa-mir-3664, hsa-mir-3677, hsa-mir-369, hsa-mir-3690-1, hsa-mir-370, hsa-mir-376a-1, hsa-mir-376a-2, hsa-mir-376b, hsa-mir-376c, hsa-mir-377, hsa-mir-378j, hsa-mir-379, hsa-mir-380, hsa-mir-381, hsa-mir-382, hsa-mir-3922, hsa-mir-3940, hsa-mir-3973, hsa-mir-409, hsa-mir-410, hsa-mir-411, hsa-mir-412, hsa-mir-423,
hsa-mir-4257, hsa-mir-4285, hsa-mir-4293, hsa-mir-4307, hsa-mir-431, hsa-mir-432, hsa-mir-433, hsa-mir-4421, hsa-mir-4428, hsa-mir-4435-1, hsa-mir-4435-2, hsa-mir-4440, hsa-mir-4441, hsa-mir-4448, hsa-mir-4451, hsa-mir-4453, hsa-mir-4459, hsa-mir-4461, hsa-mir-4482, hsa-mir-4485, hsa-mir-4496, hsa-mir-4500, hsa-mir-4506, hsa-mir-4512, hsa-mir-4515,
hsa-mir-4518, hsa-mir-454, hsa-mir-4642, hsa-mir-4646, hsa-mir-4653, hsa-mir-4655, hsa-mir-4657, hsa-mir-4661, hsa-mir-4663, hsa-mir-4666a, hsa-mir-4669, hsa-mir-4671, hsa-mir-4684, hsa-mir-4690, hsa-mir-4707, hsa-mir-4720, hsa-mir-4721, hsa-mir-4723, hsa-mir-4727, hsa-mir-4741, hsa-mir-4744, hsa-mir-4748, hsa-mir-4753, hsa-mir-4763, hsa-mir-4773-1,
hsa-mir-4781, hsa-mir-4804, hsa-mir-485, hsa-mir-487a, hsa-mir-487b, hsa-mir-493, hsa-mir-494, hsa-mir-495, hsa-mir-496, hsa-mir-5001, hsa-mir-5009, hsa-mir-500a, hsa-mir-500b, hsa-mir-501, hsa-mir-5010, hsa-mir-502, hsa-mir-5047, hsa-mir-5088, hsa-mir-5089, hsa-mir-5091, hsa-mir-5094, hsa-mir-532, hsa-mir-539, hsa-mir-541, hsa-mir-543,
hsa-mir-544a, hsa-mir-544b, hsa-mir-548al, hsa-mir-548am, hsa-mir-548at, hsa-mir-548d-1, hsa-mir-548o-2, hsa-mir-558, hsa-mir-5584, hsa-mir-5585, hsa-mir-5588, hsa-mir-562, hsa-mir-5692b, hsa-mir-5702, hsa-mir-5706, hsa-mir-581, hsa-mir-588, hsa-mir-589, hsa-mir-593, hsa-mir-600, hsa-mir-604, hsa-mir-609, hsa-mir-612, hsa-mir-613, hsa-mir-614,
hsa-mir-616, hsa-mir-628, hsa-mir-630, hsa-mir-635, hsa-mir-636, hsa-mir-638, hsa-mir-643, hsa-mir-647, hsa-mir-6500, hsa-mir-6502, hsa-mir-6513, hsa-mir-6516, hsa-mir-654, hsa-mir-655, hsa-mir-656, hsa-mir-658, hsa-mir-660, hsa-mir-664b, hsa-mir-665, hsa-mir-668, hsa-mir-6718, hsa-mir-6726, hsa-mir-6730, hsa-mir-6735, hsa-mir-6741,
hsa-mir-6743, hsa-mir-6747, hsa-mir-6749, hsa-mir-675, hsa-mir-6750, hsa-mir-6752, hsa-mir-6758, hsa-mir-6766, hsa-mir-6776, hsa-mir-6783, hsa-mir-6786, hsa-mir-6789, hsa-mir-6791, hsa-mir-6793, hsa-mir-6797, hsa-mir-6798, hsa-mir-6799, hsa-mir-6801, hsa-mir-6802, hsa-mir-6803, hsa-mir-6804, hsa-mir-6805, hsa-mir-6814, hsa-mir-6825, hsa-mir-6827,
hsa-mir-6831, hsa-mir-6833, hsa-mir-6834, hsa-mir-6840, hsa-mir-6844, hsa-mir-6846, hsa-mir-6847, hsa-mir-6848, hsa-mir-6851, hsa-mir-6852, hsa-mir-6853, hsa-mir-6857, hsa-mir-6859-1, hsa-mir-6859-3, hsa-mir-6860, hsa-mir-6866, hsa-mir-6873, hsa-mir-6875, hsa-mir-6878, hsa-mir-6883, hsa-mir-6884, hsa-mir-6886, hsa-mir-6889, hsa-mir-6892, hsa-mir-6894,
hsa-mir-6895, hsa-mir-711, hsa-mir-7111, hsa-mir-7157, hsa-mir-7162, hsa-mir-758, hsa-mir-761, hsa-mir-7641-2, hsa-mir-767, hsa-mir-770, hsa-mir-7705, hsa-mir-7706, hsa-mir-7847, hsa-mir-7848, hsa-mir-7850, hsa-mir-7976, hsa-mir-8055, hsa-mir-8081, hsa-mir-8082, hsa-mir-877, hsa-mir-889, hsa-mir-92b, hsa-mir-93, hsa-mir-937, hsa-mir-938,
hsa-mir-940, hsa-mir-941-1, hsa-mir-941-2, hsa-mir-941-3, hsa-mir-941-4, hsa-mir-941-5, hsa-mir-95, hsa-mir-96
